Organism: Homo sapiens
Source: DisGeNET, all sources
Class: Neoplastic Process

Score 0.3 or more (15):
POU5F1, KITLG, NANOG, BUB1B, CD9, DMRT1, PHC1, ERCC1, ERCC4, SCNN1A, SLC2A3, TRIP13, GDF3, ATF7IP, DPPA3

Score below 0.1, mostly text-mined (29):
TP53, ESR1, FGF4, IGHV1-12, BLMH, DNMT1, DUSP1, EGFR, IDH1, IDH2, KDR, KIT, KRAS, GADD45B, PDCD1, SLC22A3, SOX2, TDG, CRIPTO, CRIPTO3, XPA, PRAME, CD274, TET1, MIR34A,
MIR371A, MIR511, POU5F1P3, POU5F1P4

Disease: Germ Cell Cancer
UMLS: C0740345
